Set: mmu-miR-3089-5p
Species: Mus musculus
Database: Enrichr library miRTarBase 2017
Set type: experimentally supported targets of a microRNA
Resource: http://mirtarbase.mbc.nctu.edu.tw/

Genes (349):
Bpnt1, Gdpgp1, Bace1, Creb1, Gfpt1, Cbfa2t2, Kif24, Ca8, Fbxl17, Lrp4, Mrpl17, Rbm11, Rsad1, Iqcg, Nrcam, Osbpl8, Thap2, Vamp3, Spg21, C5ORF22, Trim27, Nkiras1, Ikbkg, Arvcf, Tcf25,
Tyr, Aptx, Ptpn2, Rfxank, ZNF3, Mcm5, Akap8, Gas2l3, Tmem69, Glt8d1, C8ORF44-SGK3, P2ry4, Ube2n, Cass4, Iba57, Hnrnpc, Fzd7, Dars2, Sox7, Akap5, Isg20l2, Ctsa, Eno2, Rasl12, Cdr2l,
Efr3b, Pin1, Man2a2, KIAA1551, A4galt, Mrpl40, Tor1aip2, Chrna1, Pnoc, Slc12a8, Slc15a1, Nploc4, Spib, Git2, Ajuba, Slc39a1, Aco1, Gaa, Fam241b, Abi2, Sema3e, Olr1, Ddx19b, C6ORF47, Lpp,
Ap3s2, Xpo1, Cd93, Ube2j2, Gipc1, Rnd1, Vezt, Gdf3, Pnpla3, Dcun1d3, Bach2, Slc9d1, Cramp1, Zfp422, Rbms2, Hnf1a, Stxbp5l, Sod2, Fitm2, Fam227a, Zfp322a, C12ORF65, Riok3, Gpcpd1, Tox4,
Ift56, C2cd2l, Xpo7, Zfp697, Plekhh1, Soat1, Igfbpl1, Mrgprx2, Ccdc127, Foxk1, Nfat5, Zbtb8a, Ldlrad2, Stk11ip, Pigm, Gpalpp1, Slc8b1, Lrrc39, Tfcp2, Kcnj10, Arhgap19, Gal3st3, Lix1, Ercc4, Psmb11,
Cyb5d2, Ercc6, Tln2, Ttyh1, Pofut1, Aqp7, Dqx1, Epb42, Saysd1, Usp45, Scn2b, Noc3l, Ca9, Smco1, Intu, Pcdhb6, Dll3, Pfas, Atad2, Polr3gl, Rab11b, Tceal8, Gnl3l, Lrrn4cl, Irgm1,
Dynll1, Tcof1, Tigd3, Sec22c, Rdh13, C11ORF70, Sco1, Pfkl, Gask1b, Pigv, Ciao2a, Tubb4a, Ntf5, Slc3a2, Zfp37, Mllt11, Poglut3, Ranbp3l, Mzt1, Gpr68, Slc28a3, Tnfsf10, Cyld, Dzip1l, Fut4,
Gngt1, Mtpn, Nucks1, Tiprl, Mylk4, Trim36, Krt222, Pde4c, Birc5, Sec23ip, Trub1, C1ORF74, Itsn1, Hnrnpab, Slc35e1, Atf7, Tapbp, Elovl7, Supt7l, Tbx20, Cbln3, Zc3hav1l, P2rx7, Zfp329, Tspyl1,
Luc7l2, Sema4b, Ppm1k, C15ORF62, Plin3, Ddhd2, ZNF780B, Cnih4, Rbm41, Senp5, Wdr25, Rbak, Cst6, Dph7, Gpr157, Brat1, Nudt5, Smtnl2, Ncan, Slc25a51, Airim, Pctp, KIAA0408, Vav1, Lrrc58,
Slc2a4, Prpf4, Rps3, Helb, Mcc, Rrp1b, Arhgef39, Ubac1, Rchy1, Mrpl35, Cwc25, Mdc1, Cercam, ZNF558, Ebna1bp2, Ston2, Sgms2, Xrcc2, Slc27a1, ZNF446, H2az2, Cdc14b, Angptl7, Rmi2, Galntl6,
Bloc1s3, ZNF317, Pik3c2b, ZNF799, Stat1, Ppih, Thoc6, Orc4, Knop1, Tbl1xr1, Fadd, Slc38a6, Nucleolin, Gata5, Siral2, Slc25a27, Kbtbd2, Zdhhc3, Zfp830, Cep97, Nxnl1, Kcnk6, Commd8, Kif15, Commd7,
Hmgb2, Zfp689, Nmrk2, Syt15, Ctps2, Pex13, Cdnf, Csnk1g1, Ppfia3, Ift46, Cds2, Mmp25, Uevld, Exosc4, Slc7a14, Gtpbp3, Paqr5, Med18, Fbxo43, Vsig10, Kl, Coq3, Ggps1, Dzank1, Nanog,
Bysl, Mga, Strbp, Ranbp17, Edaradd, Rac2, SLC35E2B, Il1rl1, Smpd4, Srxn1, Slc35d2, Tnfaip6, Afap1, Rpl31, Mrpl15, Utp23, Eif4g2, Ccdc157, Tasor, Rbm34, Tars2, Gng2, Rragd, Tmx4, Dnase2a,
Gls, Trmt10a, TNFRSF10A, Pdxk, Bbs1, Ooep, Vwa7, Marchf5, Fam161b, N4bp2l2, Depdc5, Mbd4, Tle2, Ube2v2, Ostf1, Ttc5, Acer1, Rasal2, Tpmt, Elf1, Ighmbp2, Mrpl45, Dhx37, Apod
